microRNA set: Fam84b
Species: Mus musculus
Database: miEAA, NPInter mature

microRNAs (7):
- mmu-miR-106a-5p
- mmu-miR-106b-3p
- mmu-miR-17-3p
- mmu-miR-20a-3p
- mmu-miR-20b-3p
- mmu-miR-6383
- mmu-miR-93-3p
